Disease: Antley-Bixler syndrome
Species: Rattus norvegicus
Database: Alliance of Genome Resources disease annotations
Description: A craniosynostosis that is characterized by radiohumeral synostosis present from the perinatal period.
Identifier: DOID:0081289
Synonyms: Antley and Bixler's syndrome; Antley-Bixler syndrome phenotype; combined partial deficiency of 17-hydroxylase and 21-hydroxylase; multisynostotic osteodysgenesis; multisynostotic osteodysgenesis with fractures; multisynostotic osteodysgenesis with long bone fractures
Parent terms: is a steroid inherited metabolic disorder; is a syndrome; is a craniosynostosis
Child terms with annotated genes: Antley-Bixler syndrome with disordered steroidogenesis (1); Antley-Bixler syndrome without disordered steroidogenesis (1)
Evidence codes: IEA electronic annotation

Associated genes (1):
- Fgfr2 (fibroblast growth factor receptor 2): implicated via orthology, IEA based on FGFR2 (Hsa)

Further genes annotated to more specific terms (1):
Por
